Gene set: MM160113
Species: Homo sapiens
Database: Harmonizome dataset DepMap CRISPR Gene Dependency
Description: Acral Melanoma cell line (Cancer Dependency Map)
Link: https://depmap.org/portal/cell_line/ACH-002512
Set type: cell line
Association: gene-cell line associations by sensitivity of cell line to gene knockdown
Measurement: relative cell proliferation

Genes (1937):
FSHB, CLEC3A, WDFY1, TDRP, GPR174, OR11L1, GOLPH3, PJVK, OR10G7, DMAC2L, RASA3, ZFAND2A, SYN1, FCER1G, ZC3HAV1L, LDHAL6A, CLEC1B, CD302, SLC25A16, BTNL8, FGF22, RNF150, ULBP3, KCNK15, SSTR4,
FGA, ZNF358, ECI1, AGAP3, SEMA4D, SIGLEC15, KCNQ1, ZNF740, HLA-DQA1, SLC49A3, SDR42E1, ARK2C, CLMP, CKB, SLC36A2, ATP13A2, SLC75A1, RAB38, ZCWPW1, ERMN, ZDHHC12, MYRIP, RBMS3, FMNL2, TMEM121B,
EPHX2, FAM194C, KMT5C, FILIP1, GLUD1, ICOSLG, IFIH1, ASAH2, TRARG1, CLDN20, LUM, OR1J2, PANX2, GRIA3, TRAK2, ABHD12, CD83, LRRC30, UTS2B, GPR162, PI15, RGS2, ZC3H12C, PLXNA3, ZDHHC2,
NRG3, SLC6A13, OTC, GCG, RBPMS2, TBC1D15, HIBADH, DIO2, PHKG2, RAB3IP, TXLNG, ERO1B, ASAP2, ALPK2, P2RY13, MAN1B1, SERPINA6, TNIP3, MC1R, B3GAT2, TRIM63, SHOX2, AIRE, TMEM254, BLID,
CCDC177, SFXN4, ZNF772, GCFC2, ZBTB24, DFFB, LILRB3, NMRAL1, GPRASP1, GPX5, TBC1D4, KMO, C4orf36, LAMA4, SMIM18, INSYN2A, JMJD7, DEPTOR, LRRC4, AKAP6, CDSN, PMAIP1, ZFAND1, FYRD1, CDC34,
H3C12, KRTAP5-6, SLC25A4, CASP6, CC2D2A, ALKBH2, ZFAND2B, YIPF7, RNF19B, OR10K1, ERICH1, TAB1, THAP10, ZNF229, ATP6V1C2, C7orf57, BST1, DIPK1B, MOV10L1, SKAP1, THBS1, ADD3, CARD9, HHLA2, CFAP96,
ATP5MC3, PLIN2, VSIG10, NPAS1, PI4K2B, REXO4, CNTN3, GABRA6, HERC3, VPS33B, ACTL7B, NEXN, DNAJC28, ABCG1, SLC44A1, UAP1L1, DUSP28, TRDN, FGF2, OGN, ZXDC, DHRS7, KLK8, SH2D3A, GRIA4,
OTUB2, LSM14B, CRELD1, PRRX1, SH2D2A, REC114, NHLRC1, GDE1, GLYATL1, ZDHHC3, CPB2, CEACAM21, RASAL1, TMEM260, TGOLN2, AKR7A2, UBQLN2, PCDHB3, RNF10, CCT6B, SEC14L3, NPY5R, TPRG1L, CHKB, CYBRD1,
LEPROTL1, CD99L2, ONECUT2, CDCA7, ZNF582, DCAF10, MYOF, HS3ST3B1, SAMD10, CGAS, ZBED3, RAB26, KLHL21, PDPN, C10orf62, TXNL1, SMAP1, DDO, JAM3, TNFAIP1, ST3GAL5, SPATA6, HELB, PBDC1, CFAP418,
PHLPP2, RIMS2, LTBP1, HCST, PGR, TRIM5, PTPN4, DDAH2, CSMD1, ARL11, RTN2, HCN3, KLRB1, HOXB6, STOX1, MECP2, NEU1, USP38, MSRB1, CALHM4, FBXO15, CBX8, VCPKMT, ZCCHC4, UHRF2,
HSD17B14, IGF2BP3, CLK1, HPX, CNTFR, PAQR3, EFEMP2, NEDD4, SLC27A3, SEMA4F, CMKLR2, SWSAP1, NOXO1, MAP6, PTTG1IP, GPR12, TRAM2, VEGFC, PRTFDC1, RRAS, UGT2B28, ZNF215, IRF3, ENKD1, HES3,
CA5B, GPR101, SLC33A2, AK9, CDC42EP1, C22orf23, ITGA6, OR2A5, MAP7D3, MBIP, AKAP10, EDAR, DNASE1, H1-1, GDF10, TMEM215, AHSG, INPPL1, AGRP, FGFR3, TLNRD1, VAX2, SYDE1, TMEM223, BARX2,
USP53, SLC22A2, PRKAA2, TGFBI, ZDHHC23, HOXA4, RGS8, HOXA11, FAM89A, HADH, ZNF845, SND1, ENTREP3, SMPDL3A, GCC1, CCDC169, ACMSD, CKMT2, MMEL1, PBOV1, IRX2, WFDC1, PRKAB2, MAGT1, BAALC,
CFHR3, A4GNT, UHMK1, TRPT1, DDX60L, DNPH1, SPSB4, ETV5, NPHP3, CXCR1, HUNK, SLC25A35, LYPD6B, IGFBP3, NTMT2, APOBEC3B, PPP2CB, INHBA, FLOT1, SIKE1, GPR20, RNF207, BEST2, PRDX4, CDH15,
GALM, KRTAP1-1, MAP3K7CL, C22orf39, NDRG4, CDC42BPB, BCL2L13, SLC39A5, NIPAL2, PRKG2, LRRN1, MLLT11, MSRB3, CUL4A, CAPS, PDC, ATN1, FAHD1, ASB9, DNAAF19, HDDC2, GALNT4, TRADD, AKAP8L, SDCBP2,
RASD1, IGIP, NAGS, LMO7, BCAS3, ASTN2, H1-8, SLC24A5, OTULIN, RDH14, SYTL3, ATP11B, LGALS13, CFAP43, TMEM161B, TOMM34, ZNF160, SALL2, JAM2, KCNE3, DOCK4, EEA1, STEAP1, COL10A1, KCNMA1,
PDE9A, YWHAB, TDRD3, PXT1, FAM162A, PLBD1, SMPX, C16orf95, SLC35D4, TBC1D16, CHRNB2, FAM110C, ADAMTS13, TOR1AIP1, GALNT7, SHANK1, GSK3A, EFNB3, NT5C, G0S2, TLR1, UFSP1, PHLDA1, KRT39, SNX21,
CDH22, DAG1, LGI3, SNX12, THEMIS2, PCDHAC1, ACSS1, TPCN1, NOL3, POFUT4, SMCO2, CAPN15, BTN1A1, NCKIPSD, PNPLA5, IMPA1, PNKD, ROPN1L, LRRIQ1, RAB8A, DAOA, CHRAC1, GLTPD2, ABHD3, IFT70B,
LMNTD2, MSH3, LDLRAD4, TMED4, B3GALNT1, ABRA, POMT1, SOX14, OR8B8, PDF, AMACR, GPRC6A, LRRC58, OR2K2, NAPRT, SACK1G, LANCL1, LPAR3, HTRA3, USP45, HELZ, LOXL1, TRIOBP, PDGFC, CCDC71L,
GSDMD, CREB3, RHOBTB2, GPR87, FASTKD3, KLK10, IER2, NT5DC3, C11orf65, GIMAP7, SEMA7A, C6orf118, DSPP, DESI2, NDUFA12, NIM1K, CDK3, DKK3, ZBTB45, DUSP15, TTC38, LTAP1, HOXC11, SCAMP2, ANGPT1,
ZNF70, KISS1, HRH3, PXMP2, MEX3D, OVCA2, ANXA2R, GGA2, PIN1, CNOT6L, KCNK4, NTSR2, METTL9, TMEM106B, TAS2R30, TM2D3, MACROD2, LIMK1, ZDHHC17, OR5T3, TMEM204, NLRX1, CLCN6, FAM47A, DKK2,
RFXAP, BPNT2, PRKAR2B, BOD1, KIAA1328, ZFPL1, C1orf159, NUTM2F, STMP1, EXO1, FAM241B, GFUS, BCL2A1, CBLB, AXIN2, CHST3, MBLAC2, GASK1B, PAPLN, ATXN7L1, CEP78, ERCC8, WDR54, ABCA10, TCEANC2,
PLEKHG3, POU4F3, KIF1B, GAD1, NAPEPLD, CAPN11, PITHD1, DXO, BTG1, KLRC2, MVB12B, RD3L, DAPK1, CGRRF1, CDHR5, ADCK2, TCFL5, HOXC4, SLC45A2, C11orf42, CPEB4, RLN2, GDF11, STPG1, ZDHHC14,
TLN2, ABCA12, HLA-DPB1, ADRA1B, LYPD3, CFAP90, ARL13B, STAP2, WDR47, PRPSAP1, OTOG, C8orf48, MUTYH, FXYD6, CRTAP, PLCZ1, PPP1R12B, CRHR2, B3GALT5, ARL14, HSPBP1, RBMXL3, FBXW9, HSD11B1L, FBXW5,
STRN4, SIRT3, TSKS, UBFD1, OCEL1, FKBP15, CHD9, ZNF543, SCOC, KLHL25, KCNA2, GRK5, COMMD2, EPHB4, KRTAP20-3, PLIN3, HPCA, SCAMP5, EPB41, LMOD3, FAXC, SIRAL1, NR2F6, OLR1, C1orf210,
SMIM10, PARP6, C1orf116, NSMF, ANP32E, TOM1L1, EREG, HERC5, RCOR3, NRCAM, PHEX, GSTT2B, GALK2, METRN, TMEM38B, HCAR1, KLF9, KRIT1, HINT2, FREM3, PNMA5, HIPK1, CREB3L4, VCF1, MC4R,
GLI4, TEDDM1, APOC3, ASRGL1, ZNF326, SNTB1, GLA, FGFBP3, TMX3, ARL6IP1, SAR1B, COPS9, CDH16, DCST1, TPH2, MPPED2, SEMA3A, SERINC5, PTH1R, PCP4, KIF1A, OSGIN1, BTN3A2, GPC1, GRAMD1A,
AHCYL2, ANKMY2, RNF166, TMEM98, E2F5, EID2, PIGO, CDC14A, ZCCHC12, RPRML, CATSPER3, CST9L, OR4N5, GLIPR1L1, COL18A1, LRRC45, RNF215, CYB561D1, DMD, HEXD, NANOS3, OBI1, ABCG8, KLC1, CDK20,
FES, ERVFRD-1, UPP1, LMBR1, ZNF513, KHDC4, KCTD18, TNFRSF13C, SSH3, RNPEP, FGF18, PPP1R3E, C11orf91, ACOT8, CERK, GRAMD1B, KIAA0586, EYA3, CLINT1, TGM7, COTL1, METTL27, TAF4B, HEPACAM, SPATA45,
DYNLT4, GATD1, SLCO1B3, CUTA, XKR7, LRRC71, B4GALNT4, GCAT, SLC41A2, PTK2B, DYNC2H1, C17orf107, NUDT22, SPPL2C, NAAA, ITGB8, SERTAD4, IRF2BP1, DRC8, C1QTNF8, TRIM42, NAT1, SIX4, C1QTNF7, ESM1,
LGALS3BP, CHST8, RIPOR3, GLMP, RYR2, TNFRSF12A, SGK1, NXPH1, CPLX4, GNAO1, NT5DC2, RNF34, BLOC1S2, SFRP5, AZU1, IFT20, DRC1, GCH1, CBLN2, EFNA1, SASH1, GLDC, ANKEF1, CAV2, KCNK17,
NR5A1, SUGCT, CLCNKA, SLC39A2, KDM5A, FSD1, TMEM129, PDIA6, NECTIN2, WDR6, TSPAN9, ECHDC2, ANKRD30B, UTS2R, LRRC73, ZC3H15, NIPA2, TSSK6, UPRT, CRABP2, CCKAR, HTR2C, WDR83OS, N4BP2L2, SPECC1,
TTLL12, INPP4B, DTX3L, REEP6, JAKMIP3, HTATIP2, TMEM200C, GOPC, SLC22A5, OR10H5, C16orf86, AK3, GNAI3, SPA17, MYOT, KCNQ4, PATL2, DTNBP1, MTCL2, LRP6, CLIC1, TMEM273, AGTR1, TCL1A, CCDC178,
KRTAP24-1, CHST15, HLA-DOA, SIGLEC10, PGBDF, PRR15, OR5M1, LONRF2, RALB, RAB29, IGF2R, HOXB5, H4C16, HCFC2, DHRS11, WFIKKN1, CAVIN2, PAQR6, DNAJC30, L3MBTL1, FBP1, TALDO1, CCDC27, SGSM3, STRA8,
FMC1, GPR150, SCN10A, RBM34, MYH6, GUF1, PXMP4, P2RX4, PPP4R3A, CLEC10A, NDRG1, SCNN1D, WRNIP1, EPHA7, CD160, GNB5, NHERF2, EIF4A2, MAP3K11, FOXE3, TMEM154, MRFAP1L1, MSRB2, GNG2, CPZ,
MORC4, RAB6B, LAMC1, HOXC9, TMEM87B, USP54, CCDC90B, TMEM186, TRPM3, CSNK1G3, POU3F1, ZNF519, CIMAP1B, VWC2L, PPP1R26, SZRD1, COX7A1, LAIR1, ECHDC3, NRM, RAB11FIP2, TARBP2, CCDC34, ZNF813, TMPPE,
MAIP1, G6PC3, ID3, POLK, STAU1, SLC6A9, ZNF692, HBQ1, KNSTRN, DPYS, NKX3-1, KRTAP5-2, MBD4, PCOLCE, PDXP, PFKFB4, TAPBP, CHFR, ARHGDIG, IL36G, ASPH, CABLES2, ZNF280A, IER5, CTNNAL1,
DHRS1, PIK3C2A, TMEM131, BLZF1, SLFNL1, TRIM14, SFI1, CHIC1, UBLCP1, CYP1B1, MTMR12, RAD21L1, OR2H1, FARP2, PLSCR5, ENTPD3, SYNGR3, NKX2-3, LETMD1, H2BC18, RGL2, CEP20, ESRRG, GNAI2, COXFA4L3,
BOC, RHOU, PAQR8, TASOR, PI4K2A, DBNDD2, ALMS1, ANKRD12, H4C1, TATDN3, MAT2B, PAN3, ALDH9A1, TAAR2, TMEM231, OR8H1, RTL8A, MGAT5B, MYLK, PGK2, SESN1, STC1, MAP3K2, FKBP11, LRRC72,
PRRT1, PRSS57, GBP4, CCDC142, ALKBH4, MS4A14, GDAP2, TLCD3A, MUC21, MBD2, IRAK1BP1, GPR75, NKG7, BACE1, GP5, GPANK1, PCDH12, PHYKPL, IQUB, DKK1, HSPA6, TMEM164, DMRT1, BLOC1S4, EPB41L4B,
MMUT, PSCA, DHTKD1, RELCH, PAPPA, PODXL2, GPNMB, MRI1, PEX7, SOX10, SACK1C, KCTD16, DVL1, SETD9, SVIP, ARTN, CCDC149, CTNNA3, HOXD10, ZNF680, C12orf57, CNTF, GABRG3, RAD52, YTHDC2,
HTR1E, OR51E2, TBX2, TMEM163, DNAAF6, SRGAP1, SLC25A43, TRAF3IP2, GKAP1, ACP5, CHPF2, STARD9, FUCA1, GUCA1C, TXNDC11, EIF2D, CORO6, ADORA2A, R3HCC1L, EPHA1, RIC8B, SPR, TMEM151B, RARRES1, PIGY,
ZNF329, TENT5A, NKX2-4, CCDC191, CARF, NOD2, PCLAF, TACO1, PRDX5, RHO, BCDIN3D, NAALAD2, TMEM64, ZC3H7A, CCDC24, CRYAB, NHLRC3, PSD, BTBD6, HOXA13, RASGEF1C, PTCD2, CCDC190, KIAA0513, PDCD4,
TPD52L1, STYX, MRFAP1, SLC5A7, STK32C, SACS, SPMIP8, RAPGEF5, MGAT2, H1-4, HIBCH, RNF185, POLL, LMO4, RPS6KA3, FBXL16, OR51G2, IDNK, NUFIP2, CCDC60, DSCAM, SSX2IP, SCP2D1, SCRT1, LGALS16,
BTBD10, MX2, PCDHA7, DIP2C, EPS8L1, CLEC3B, MATN1, AJAP1, MLH3, ANKRD37, STEAP4, CUBN, RMC1, SPINK6, SCN1A, M6PR, CTPS2, TMEM218, SRI, MCUR1, TOR4A, TMEM229A, CSKMT, LIMS2, LINGO4,
HOXD3, INTU, MAN2A1, BAD, CDO1, TCF7L1, PCDHGA10, FGGY, ANKRD34A, FCRLB, DIPK1A, ZNF747, RIMKLB, CENPX, RAB14, ADGRA3, RORA, FBXO43, CCNL2, B4GALT6, TP53I13, PPIAL4G, EOGT, IBTK, ANXA2,
MVB12A, GBX1, RDH5, IRF2BPL, TSC22D1, SIGLECL1, SDR39U1, RPTN, FBXO44, PITX3, VSIR, IFI30, ADRB2, IDI1, C1orf174, OR56A1, ANKS1B, TSPAN33, RUFY2, SOWAHD, C2orf69, CREB3L1, NUDT16L1, IZUMO1, CRYL1,
KAT2B, GRPEL2, PGRMC2, DTWD2, ZNF287, SORBS1, DNAAF2, AP3M2, CDC25A, KIF13A, DUSP10, FBXO39, OR8G5, ADRA1D, KBTBD4, ZNF581, ZNF148, TBX22, PPP1R21, PPP4R3B, RNF224, GXYLT1, TMEM255A, SFTPC, COL4A1,
ALK, KIF13B, FJX1, SIAH1, FBXO6, DRC11, MLPH, LARGE1, ESRRB, MROH6, PIP4P2, HCAR2, SGSM2, BRK1, GBP6, TSPYL4, RNF125, TSPAN13, HOXB9, ASB1, CYP27B1, PDLIM5, GCC2, CFAP73, OR8B12,
DAPK3, DIAPH2, DHRS4, MAN1A2, GZMA, NODAL, SPDYA, CTSW, C8orf33, NR2E1, PPP1R18, OR1L6, CNN3, SLC9D1, TOB1, KCNK12, ZNF789, ZBED4, SEC22C, GOLGA4, LTF, RECQL, FBXO33, USP32, NPL,
CDR2L, ISG15, ACRV1, MXD1, YY1AP1, EIF4EBP3, ORMDL1, MTSS1, STRN, TOMM6, BAG1, TMPRSS5, ASTE1, ID4, MAGEB16, PLD6, SHISA4, LIN7C, CASP2, EPM2AIP1, ADPRS, TCEAL8, TBX18, UBE2E3, CCDC85B,
MOSPD3, ANGPTL2, TMEM169, SCYL3, DGKE, CALCRL, LAYN, ADO, TREX1, OXTR, YOD1, EDN1, CAMTA1, LY6E, LIN9, GAREM2, STXBP2, IMMP1L, OR2A2, CASP4, CREBL2, CYP24A1, PRKCQ, INSRR, ENPP6,
VWA5B2, CHRM5, PLAC8L1, STAT5A, HS3ST5, TFR2, KLHL17, CALR, ACSM2B, INAFM1, SCRN3, ABHD10, PCDHB6, MB21D2, IFT81, SCX, TWIST1, STAU2, C18orf54, ACYP1, GARIN5A, TENM1, RAD51AP2, KLHL29, VAMP4,
EXOC3L4, IFI35, RBKS, OPRD1, NRP2, UGDH, NDST3, TRIP10, KLK7, VMO1, CASP14, FNDC1, SETD3, ZNF268, BAZ1A, ITPRID2, LY6K, CFAP157, MAN2B2, CISD1, TH, SYNDIG1L, CITED4, LRFN4, TMEM97,
IFNE, ARHGDIB, ELOVL2, MKRN3, ST6GALNAC3, ENDOG, BBX, GATA5, SERPINA10, DYDC1, KCNJ8, ZNF654, C4BPB, TDO2, TCEA2, TERF2IP, EFNA2, AGTR2, INO80D, BPIFB2, UBAP2, CTLA4, MANBA, TRIM32, FXYD2,
DRP2, CTSC, NEK6, CNFN, NAGPA, PMM1, GPR180, POU6F2, TMED1, LIPI, CPLX3, YIPF1, ABHD14A, DDI2, ZNF441, TAS2R14, DUOX1, ZZZ3, NOCT, KBTBD7, PLEKHA3, SLC4A1AP, ERCC6L2, PLBD2, F8,
SPPL2A, LELP1, HELQ, FGL2, TAOK3, C16orf46, THOP1, PPM1G, ZNF211, TMEM216, LMNB1, GJA5, SHARPIN, KIFC2, BABAM1, PCARE, FN3KRP, TNRC6A, TMEM115, PALM3, CRYBA2, TOR1AIP2, TRIM15, PLXND1, NRAS,
PGAM5, HM13, ALKBH8, RSPH9, TARS3, ARRDC2, TRIM13, KBTBD8, ZNF414, SAA4, RMND5A, ZMYND19, ENDOD1, H2AC25, ARPC5, CYREN, RHOV, SNAP29, DLX5, MT1X, WHAMM, HS3ST1, LMBRD1, IFI16, INHA,
FANCF, SCUBE2, FBXL6, RNF26, PDK4, HMG20A, DDN, MAP3K21, PDP1, ABCD3, USP6NL, HERPUD1, UCN, TMSB15A, SDC3, PCLO, DNAJA4, HCFC1R1, STMND1, PLA2G7, STAG3, GPBP1, PLIN5, DIAPH3, LRRC61,
SPX, ADAM2, ISYNA1, MBNL3, STX17, CGGBP1, SPACA3, CALML6, HRG, PANK2, SKOR1, SMG8, MN1, ZNF251, KLF2, IZUMO4, SMC1B, SAC3D1, SEMG2, NOX5, PKIB, SSH2, ZNF784, LRRC70, TMEM276,
SCML2, EGR2, HCAR3, FAM177A1, RSAD1, PDLIM1, PKNOX2, VXN, ADAM12, CACNA1G, SLC1A3, SLC8B1, BGLAP, LMTK1, PLAC1, TFF2, STIM2, RNF149, KRT27, CALML4, KPTN, CORO1C, FBXO16, SLC30A2, EPHA4,
H2AC21, TCTA, NUDT12, ATAD2, P3H1, LTB4R2, ATP8A1, ENTR1, RPA4, C12orf42, PTRH1, NKX1-2, HEPACAM2, NUP42, SLC25A38, CHST7, ACP2, MPP7, CCR10, SLC25A23, ABAT, IAH1, OR2B3, PRSS21, ILKAP,
R3HDM4, ELAVL2, ANGPTL7, ACER1, NSUN5, TTC9, GTF2A1L, SCT, KRTAP19-5, RAG2, HELLS, LGALS14, GSTA4, POMT2, FCRL4, PIRT, ZNF75D, CBLL2, ZNF579, MYLK4, FICD, HCRT, ELAVL4, EFHD2, SAV1,
DEFB127, CNPY2, CSGALNACT2, ICAM4, H1-2, TOR3A, GLYATL3, SLC12A2, TRPV5, ACSBG1, SATB2, LIMD2, OPN1LW, OR10A2, LAMC3, MTUS1, P2RY10, MOK, TEX12, TMEM138, CAMK1D, IL1R2, KCNQ2, RND3, DDIT3,
MAP3K6, MB, OR10V1, AVEN, CCL26, CAPN1, TMED8, PNPO, CMTM8, APOBEC3C, PITX1, EEF1E1, IL18, PCDHA9, PHLDA3, CPXM1, TNFRSF17, NQO2, TMEM54, GGACT, OSCAR, PATE2, ZNF185, LRRC8D, ZNF875,
PLSCR1, NNT, KNDC1, RBP7, LTK, C15orf61, CLEC2D, CD34, PTK6, ARLN, TRAP1, SLC4A11, ZNF282, NDUFA7, NCEH1, KCNG2, ZNF8, IL1B, TRIM3, ZNF729, MAN2C1, ZNF92, HDAC10, TYW2, CCDC121,
ADAMTS9, FKBP1B, DENND4B, SYTL1, IFI44, CLDN17, ACER2, LY75, EFCAB13, TRIM65, FNDC7, OR10J1, COG6, ZNF609, ANKRD24, IL17RB, SATL1, OR4N2, LMOD1, TLCD1, PIK3CG, RTL3, MARCKS, HCLS1, DAGLB,
ZKSCAN3, ABLIM2, LGR4, CLEC4F, DNASE1L3, ASAH1, GON7, NPB, CDK17, NSUN6, OR51B6, FBXL15, DOK7, ADAMTS8, GJB5, KIAA2013, MGP, GSTM3, CDC42BPA, PLD1, FAM13C, RNF32, GALNT10, C1orf21, DQX1,
IL5, FOXR1, SUV39H2, ZNF704, QTRT1, ARHGEF19, PDS5A, C12orf56, OSR1, B4GALT3, HDAC4, DISP1, USH2A, TMEM140, ACAP3, SLC22A23, H2AC8, FAM216A, H4C3, TMUB1, GFOD1, FAT2, ABCB4, CDC42EP2, APC2,
HOXD9, HOMEZ, ZNF705G, PLEKHB2, ATG14, DPYD, WDR72, KCNJ14, CEP164, MXRA8, CHURC1, NANP, CD7, CFAP119, ATP23, MUC15, FDXACB1, STING1, DPM3, PAK5, IGF1, GRAMD2A, DNAJC12, ACSM4, TBC1D12,
DNAH10, SPZ1, SPRED1, FXYD3, TOR2A, WNT11, HTRA1, NOMO2, IQCK, QSOX2, DUSP8, TBL2, NME5, FEM1B, SHC4, NMB, BRMS1, KLKB1, USP15, SCG5, SPINK4, IL21, SEL1L2, PPFIA2, ZNF469,
SLC61A1, MYG1, SUSD1, BTBD1, ATP1B3, ACBD3, STRBP, IFNGR1, C15orf40, SIPA1L3, GSR, TRIM45, RFX3, SERTM1, RELT, MMACHC, NOTO, ZBTB18, ABCD4, TRPC1, PPP1R27, IVL, KLF16, DNAH11, ZNF367,
SVEP1, TENT4B, GPX8, TP73, OR1N2, ARHGAP15, SLC12A8, SPATA31A1, C1QTNF6, TMEM202, RGS7BP, TPCN2, TXNDC12, KCNMB4, NRBP2, IQCJ, ANKRD22, PAK1, HOXB4, BCL2L11, RIN1, HLX, CTSK, HYAL2, TMEM184B,
LRRC24, ST8SIA6, HNRNPUL2, CCL8, SIGIRR, CUL4B, PLEKHO2, RETREG1, MUC20, OSBPL8, CNBD2, HPS5, KRT71, TMEM175, CDC42EP5, EPHB2, CDC20B, ZNF346, CEP162, GTSF1, CHST11, EGFL6, MAGEH1, ITIH6, CDK5RAP1,
DEFB1, UCHL5, ABCB1, SCLY, CFAP46, TLL1, KLHL11, APOC1, MBNL1, CP, ATOSB, TMEM52, PPT2, INSYN1, TMX2, PAIP1, ZSCAN2, MCC, PRDM2, SELENOS, SYCN, ZDHHC6, MSMP, MS4A5, C3orf70,
BACE2, TTC39A, HOXA2, YY2, H1-0, ST3GAL6, CEP112, NEBL, MARF1, EMILIN2, HAL, CTSA, GRM2, ITPKC, KRTAP3-2, RRAGB, EML2, FZD6, ZNF530, ANG, ASF1A, CCDC15, ZIK1, BRWD1, NAF1,
ASB4, PLXNB1, OR2L3, PNP, GFAP, CDADC1, CACNG7, APOA5, TAAR5, TESC, TWSG1, PTPRZ1, NOA1, IGFBP4, SUGP2, ZSCAN20, FSTL5, DDX4, HMCES, MS4A6E, CYBA, XYLT2, GFI1B, GPR65, IQCF2,
CA8, TYMP, OVGP1, ARMCX5, ZNF780B, COL9A3, TFAP2E, FHOD1, CSN2, ZBTB8A, FOXJ3, GLRX3
